Organism: Homo sapiens
Source: miEAA, miRPathDB Reactome mature

microRNAs (16):
hsa-miR-6760-5p hsa-miR-1276 hsa-miR-892b hsa-miR-6878-5p hsa-miR-599 hsa-miR-146a-5p hsa-miR-146b-5p hsa-miR-331-3p hsa-miR-148a-3p hsa-miR-324-5p hsa-miR-92a-1-5p hsa-miR-651-3p hsa-miR-887-3p hsa-miR-200a-3p hsa-miR-6716-5p hsa-miR-653-5p

microRNA set: Interleukin-1 family signaling
